# Rho GTPase binding (GO:0017048)

Organism: Caenorhabditis elegans
Source: WormEnrichr library GO Molecular Function 2018
Set type: genes annotated to a Gene Ontology molecular function

Genes (22):
ani-1, ani-2, ani-3, C09G1.4, ced-12, dgk-1, max-2, pak-1, pak-2, par-6, plx-1, rga-8, rhgf-2, rhi-1, rtkn-1, sec-3, srgp-1, swan-1, syd-1, unc-73, unc-89, wsp-1
